replication fork arrest
Rattus norvegicus, Gene Ontology annotations

Any process that stops, prevents, or reduces the frequency, rate or extent of DNA replication by impeding the progress of the DNA replication fork. Replication fork arrest is one of the 'quality control' processes ensuring that DNA-dependent DNA replication occurs correctly. DNA replication fork arrest during DNA-dependent DNA replication is not known to occur outside of cases where a replication error needs to be prevented or corrected.

Identifier: GO:0043111
Synonyms: negative regulation of DNA replication at replication fork barrier; replication fork blocking; replication fork stalling
Parent terms: is a DNA-templated DNA replication maintenance of fidelity; is a negative regulation of DNA-templated DNA replication
Aspect: biological process
Evidence codes: IBA biological aspect of ancestor; ISO sequence orthology

Genes annotated directly (3):
- Slfn9 (schlafen family member 9): involved in, ISO
- Timeless (timeless circadian regulator): involved in, IBA
- Tipin (timeless interacting protein): involved in, IBA
